# GOBP_NEGATIVE_REGULATION_OF_PROTEOLYSIS

Organism: Mus musculus
Source: MSigDB 2026.2.Mm, GO biological process

negative regulation of proteolysis

Members (87):
A2m, Acp4, Akt1, Bag6, Cast, Cdh1, Cdk5, Chac1, Cln3, Cpb2, Crb2, Cst3, Csta1, Csta2, Csta3, Cstb, Cstdc4, Cstdc5, Cstdc6, Ctla2a, Ctsz, Ecm1, Eppin, F2, Fetub,
Fmr1, Furin, Gapdh, Gas1, Glg1, Gm36368, Hdac6, Ide, Il10, Il1r2, Kng1, Kng2, Lrig2, Lrrk2, Mdm2, Mmp2, Nr1h2, Nr1h3, Pik3r1, Plat, Plau, Ppp1r15a, Ptpn3, Rab23, Renbp,
Serpina1a, Serpina1b, Serpina1d, Serpina1e, Serpina5, Serpinb13, Serpinb1a, Serpinb1b, Serpinb1c, Serpinb8, Serpine1, Serpine2, Serpinf2, Snx12, Spink1, Spink12, Spink2, Spink5, Spink6, Spink7, Spock3, Stfa1, Stfa2, Stfa2l1, Stfa3,
Thbs1, Timp1, Timp2, Timp3, Timp4, Tm4sf20, Tmem98, Trp53, Ubxn2a, Usp17le, Vtn, Wfikkn1

Exact source: GO:0045861
